# mmu-miR-1190

Organism: Mus musculus
Source: DIANA-TarBase v9

Targets supported by HITS-CLIP (5):
Nub1, Pcyox1l, Plec, Timm17a, Topors
